Disease: Glycogen storage disease due to glycogen branching enzyme deficiency, progressive hepatic form
Species: Homo sapiens
Database: Orphanet rare diseases and associated genes
Identifier: ORPHA:308621
Parent terms: is a Glycogen storage disease due to glycogen branching enzyme deficiency

Associated genes (1):
- GBE1 (1,4-alpha-glucan branching enzyme 1): disease-causing germline mutation(s)
